GO term: positive regulation of eukaryotic translation initiation factor 4F complex assembly
Species: Mus musculus
Database: Gene Ontology annotations
Description: Any process that activates or increases the frequency, rate or extent of eukaryotic translation initiation factor 4F complex assembly.
Identifier: GO:1905537
Synonyms: positive regulation of eIF-4F assembly; positive regulation of eIF4F assembly; up regulation of eIF-4F assembly; up regulation of eIF4F assembly; up regulation of eukaryotic translation initiation factor 4F complex assembly; up-regulation of eIF-4F assembly
Parent terms: is a positive regulation of protein-containing complex assembly; is a regulation of eukaryotic translation initiation factor 4F complex assembly
Regulates: positively regulates eukaryotic translation initiation factor 4F complex assembly
Aspect: biological process
Evidence codes: ISO sequence orthology

Genes annotated directly (1):
- Eif4g1 (eukaryotic translation initiation factor 4, gamma 1): involved in, ISO
